# cellular response to human chorionic gonadotropin stimulus

Organism: Bos taurus
Source: Gene Ontology annotations
Aspect: biological process
Evidence codes: IEA electronic annotation

Any process that results in a change in state or activity of a cell (in terms of movement, secretion, enzyme production, gene expression, etc.) as a result of a human chorionic gonadotropin stimulus.

Genes annotated directly (2):
- EDN1 (endothelin 1): involved in, IEA
- EDNRA (endothelin receptor type A): involved in, IEA

Identifier: GO:0044751
Synonyms: cellular response to human chorionic gonadotrophin stimulus
Parent terms: is a response to human chorionic gonadotropin; is a cellular response to gonadotropin stimulus
